# XBP1 (X-box binding protein 1)

Organism: Homo sapiens
Source: ChEA3 tissue library, breast
Content: genes co-expressed with the factor in samples of this tissue

Co-expressed genes (300):
FOXA1, CCDC170, ESR1, GPR160, CREB3L4, MYB, SPDEF, ICA1, TTC39A, DCPH1, PLEKHF2, SPOPL, ERBB3, LARGE1, SMIM14, MCCC2, MYO5C, FAM120AOS, GPD1L, ZNF680, STARD10, ELAPOR1, PKIB, MSI2, CXXC5,
SLC19A2, ARFGEF3, CTPS2, CCDC117, ATOSA, RAB6C, EMP2, GFRA1, CDC50B, C17orf58, GRHL2, TBC1D30, ZNF138, RET, PATZ1, TSPAN13, DHX40, FAM174B, PREX1, SMARCD2, DNPEP, ABAT, PPM1H, RMND1, GREB1,
DLG3, ZMYND11, ANXA9, MREG, MAGED2, ISOC1, MLPH, ST8SIA6, RAB17, ATP8B1, DUSP16, KLHDC2, RABEP1, TBC1D9, STRBP, ERBB4, CGN, ATP2C2, TRIM37, SLC9A2, AKT1, ADCY1, TJP3, RGL2, ERGIC1,
EIF4B, NRIP1, SLC4A10, TSPAN15, JPT2, SIAH2, VPS45, ZFP62, ESRP2, TFF1, DDX23, ATXN7L3B, MTMR4, TDRD5, SETDB1, NEBL, NUDT12, C1orf226, MOAP1, DNAJC12, COG3, CDH1, LEO1, NHERF1, DOP1B,
ZBTB42, ZMYM2, PCMTD2, KRT19, TOB1, CYB561, DNAJC22, CERS2, ARSD, USP32, MRFAP1L1, CERS6, MON2, B3GALNT1, DCAF11, APPBP2, HMGN1, SLC35A1, SUCO, GTF2IP4, LONRF2, BRIP1, KCTD3, CAND1, ELP2,
CHD6, TC2N, PDIK1L, PRMT6, BBS4, SLC25A24P1, ERI2, MAP7, SYTL5, WBP1, CDKN1B, PSMD6, EOLA1, SHTN1, SLC2A10, NUDT16L1, CELSR1, TMBIM6, CSDE1, CREBZF, SLC39A6, BAMBI, ZNF443, LRRC1, COIL,
AP1M2, ENSA, SPPL2A, CADPS2, PPM1D, MKS1, CRNKL1, SNX4, WWP1, PPP2R2C, RNF139, DDX42, ZNF24, RAB11FIP4, AFTPH, ZMYND8, MGAT4A, CEP15, EXOC6, TMEM150C, KLHL12, COPG1, HID1, TOP2B, CAPN13,
CERS4, LRRC37A16P, AGR2, GLYR1, GATA3, FAAH, RPS6KB1, CDYL2, ZNF572, TMEM164, ABHD2, PCGF3, ZNF664, ABCA3, TUBD1, CACNA1H, GPHRB, MYEF2, CIPC, MAGI3, PPP6R3, GOLGA5, FAAH2, HIPK1, FREM2,
VAV3, PAN2, UGDH, IDH2, RAB3D, TSTD1, MAP4K3, TBK1, ZNF263, ARID2, SYNJ2BP, SLC37A1, EPCAM, LRIG1, ZBTB41, TFAP2C, NECTIN2, SLC39A11, HACD3, PCDHA6, CLTC, FBP1, TRPM7, SP3, TMEM229B,
ATP6AP1, MAGEF1, KMT5B, ZNF239, VEZF1, P4HTM, ARPP19, HTT, ZNF687, HOOK1, PDCD4, PPP1R3D, AGR3, NMD3, SPATA13, ATP6V1G1, ENPP5, NBPF4, PRR15L, PCDHA7, RAB30, SP1, PEX11A, DIDO1, SUDS3,
IQCE, ZNF75D, EPB41L5, CPT1A, MCRS1, ARFIP2, ATG2B, ZNF12, POLI, MBTPS1, C14orf132, CCDC88C, ZSWIM5, APH1A, PI4KB, FLYWCH2, ADRA2C, PLEKHH1, ZNF107, RALGAPA1, HEATR6, RIMS4, SETD3, MAP3K1, VPS52,
TLK2, THSD4, IFT140, KIAA0232, RBM47, MBTD1, APPL2, NSUN7, SRP54, DENND2D, TMEM268, HENMT1, NUP210, HECTD1, GNA14, CDC42SE1, SHROOM2, FKBP4, TBX2, ATG16L1, DRC4, UBL3, ARFGAP2, RAB15, DNALI1
